negative regulation of fatty acid oxidation
Macaca mulatta, Gene Ontology annotations

Any process that stops, prevents, or reduces the frequency, rate or extent of fatty acid oxidation.

Identifier: GO:0046322
Synonyms: down regulation of fatty acid oxidation; down-regulation of fatty acid oxidation; downregulation of fatty acid oxidation
Parent terms: is a negative regulation of fatty acid metabolic process; is a regulation of fatty acid oxidation
Regulates: negatively regulates fatty acid oxidation
Child terms with annotated genes: negative regulation of fatty acid beta-oxidation (4)
Aspect: biological process
Evidence codes: IEA electronic annotation; ISS sequence or structural similarity

Genes annotated directly (1):
- SOX9 (SRY-box transcription factor 9): involved in, IEA; ISS

Genes annotated directly: involved in, IEA (4):
ACACB, SIRT4, APPL2, ACADVL

Further genes annotated to more specific terms (3):
AKT1, PLIN5, ETFBKMT
